Organism: Gallus gallus
Source: Gene Ontology annotations
Aspect: cellular component
Evidence codes: IEA electronic annotation

Genes annotated directly (2):
- ITGB3 (integrin subunit beta 3): part of, IEA
- ITGAV (integrin subunit alpha V): part of, IEA

GO term: alphav-beta3 integrin-HMGB1 complex
A protein complex that consists of an alphav-beta3 integrin complex bound to high mobility group box 1 protein.
Identifier: GO:0035868
Synonyms: alphav-beta3 integrin-high mobility group box 1 complex
Parent terms: is a plasma membrane protein complex
